# Bamforth-Lazarus syndrome

Organism: Mus musculus
Source: Rat Genome Database disease ontology annotations
Evidence codes: IAGP association of genotype and phenotype; ISO sequence orthology

A hypothyroidism that is characterized by thyroid dysgenesis, cleft palate, spiky hair and bifid epiglottis, has material basis in homozygous mutation in the FKHL15 gene on chromosome 9q22.

Genes annotated directly (2):
- Bche (butyrylcholinesterase): ISO from CTD PMID:16884476
- Foxe1 (forkhead box E1): IAGP from MouseDO; ISO from OMIM; ISO from CTD PMID:16884476; 1 more

Identifier: DOID:0050655
Synonyms: athyroidal hypothyroidism with spiky hair and cleft palate; Bamforth syndrome; BAMLAZ; Hypothyroidism cleft palate; hypothyroidism, thyroidal or athyroidal, with spiky hair and cleft palate; thyroidal hypothyroidism with spiky hair and cleft palate
Parent terms: is a hypothyroidism; is a hair disease; is a cleft palate; is a Multiple Abnormalities
